Organism: Homo sapiens
Source: Gene Ontology annotations
Aspect: biological process
Evidence codes: IBA biological aspect of ancestor; IEA electronic annotation; IMP mutant phenotype; ISS sequence or structural similarity

Genes annotated directly (8):
- CLASP2 (cytoplasmic linker associated protein 2): involved in, IMP PMID:17543864; IEA
- HAUS2 (HAUS augmin like complex subunit 2): involved in, IEA
- PAFAH1B1 (platelet activating factor acetylhydrolase 1b regulatory subunit 1): involved in, IMP PMID:11163258
- NDE1 (nudE neurodevelopment protein 1): involved in, IEA
- CLASP1 (cytoplasmic linker associated protein 1): involved in, IMP PMID:17543864; IEA
- BCL2L10 (BCL2 like 10): involved in, ISS
- GCC2 (GRIP and coiled-coil domain containing 2): involved in, IMP PMID:17543864
- CDK5RAP2 (CDK5 regulatory subunit associated protein 2): involved in, IMP PMID:26485573

Genes annotated directly: involved in, IBA (4):
SDCCAG8, HAUS7, STIL, HAUS3

Further genes annotated to more specific terms (97):
- UXT (ubiquitously expressed prefoldin like chaperone)
- CEP44 (centrosomal protein 44)
- TUBE1 (tubulin epsilon 1)
- RBM14 (RNA binding motif protein 14)
- DCTN1 (dynactin subunit 1)
- CEP85 (centrosomal protein 85)
- PCLAF (PCNA clamp associated factor)
- PPP1R12A (protein phosphatase 1 regulatory subunit 12A)
- TUBA1A (tubulin alpha 1a)
- CCDC57 (coiled-coil domain containing 57)
- DZIP1 (DAZ interacting zinc finger protein 1)
- CEP120 (centrosomal protein 120)
- CETN3 (centrin 3)
- CEP72 (centrosomal protein 72)
- HAUS1 (HAUS augmin like complex subunit 1)
- HEPACAM2 (HEPACAM family member 2)
- UVRAG (UV radiation resistance associated)
- SGO1 (shugoshin 1)
- ARHGEF10 (Rho guanine nucleotide exchange factor 10)
- ROCK2 (Rho associated coiled-coil containing protein kinase 2)
- PARD6A (par-6 family cell polarity regulator alpha)
- CEP68 (centrosomal protein 68)
- MCIDAS (multiciliate differentiation and DNA synthesis associated cell cycle protein)
- RTTN (rotatin)
- KIF3A (kinesin family member 3A)
- CHORDC1 (cysteine and histidine rich domain containing 1)
- CEP152 (centrosomal protein 152)
- NDC80 (NDC80 kinetochore complex component)
- SKP1 (S-phase kinase associated protein 1)
- POC1B (POC1 centriolar protein B)
- GOLGA2 (golgin A2)
- CEP295 (centrosomal protein 295)
- BRSK1 (BR serine/threonine kinase 1)
- CCDC78 (coiled-coil domain containing 78)
- PLK1 (polo like kinase 1)
- CNTROB (centrobin, centriole duplication and spindle assembly protein)
- CHD3 (chromodomain helicase DNA binding protein 3)
- ITGB1BP2 (integrin subunit beta 1 binding protein 2)
- BRCA2 (BRCA2 DNA repair associated)
- E2F4 (E2F transcription factor 4)
- WDR62 (WD repeat domain 62)
- CCP110 (centriolar coiled-coil protein 110)
- PARD6B (par-6 family cell polarity regulator beta)
- NDEL1 (nudE neurodevelopment protein 1 like 1)
- BBS4 (Bardet-Biedl syndrome 4)
- ODF2 (outer dense fiber of sperm tails 2)
- DNM2 (dynamin 2)
- CEP63 (centrosomal protein 63)
- CCDC102B (coiled-coil domain containing 102B)
- CCDC61 (coiled-coil domain containing 61)
- CKAP5 (cytoskeleton associated protein 5)
- CEP250 (centrosomal protein 250)
- CETN1 (centrin 1)
- PARD6G (par-6 family cell polarity regulator gamma)
- CROCC (ciliary rootlet coiled-coil, rootletin)
- NIN (ninein)
- PDE4DIP (phosphodiesterase 4D interacting protein)
- HAUS6 (HAUS augmin like complex subunit 6)
- AURKA (aurora kinase A)
- PKD2 (polycystin 2, transient receptor potential cation channel)
- CDC20B (cell division cycle 20B)
- FBXW5 (F-box and WD repeat domain containing 5)
- SAC3D1 (SAC3 domain containing 1)
- NUP62 (nucleoporin 62)
- CDK1 (cyclin dependent kinase 1)
- XRCC2 (X-ray repair cross complementing 2)
- CEP135 (centrosomal protein 135)
- WDR90 (WD repeat domain 90)
- KIF3B (kinesin family member 3B)
- HAUS4 (HAUS augmin like complex subunit 4)
- CDK2 (cyclin dependent kinase 2)
- PCM1 (pericentriolar material 1)
- C2CD3 (C2 domain containing 3 centriole elongation regulator)
- SSX2IP (SSX family member 2 interacting protein)
- ARL2 (ARF like GTPase 2)
- CUL1 (cullin 1)
- DEUP1 (deuterosome assembly protein 1)
- PLK4 (polo like kinase 4)
- KIAA1614 (KIAA1614)
- CEP192 (centrosomal protein 192)
- CETN2 (centrin 2)
- NEK2 (NIMA related kinase 2)
- CPAP (centrosome assembly and centriole elongation protein)
- NPM1 (nucleophosmin 1)
- KIF15 (kinesin family member 15)
- FOXJ1 (forkhead box J1)
- CNTLN (centlein)
- HAUS5 (HAUS augmin like complex subunit 5)
- USP33 (ubiquitin specific peptidase 33)
- CTNNB1 (catenin beta 1)
- SASS6 (SAS-6 centriolar assembly protein)
- CSAG1 (chondrosarcoma associated gene 1)
- KIAA0753 (KIAA0753)
- HAUS8 (HAUS augmin like complex subunit 8)
- SLC16A1 (solute carrier family 16 member 1)
- POC5 (POC5 centriolar protein)
- RBX1 (ring-box 1)

GO term: microtubule organizing center organization
A process that is carried out at the cellular level which results in the assembly, arrangement of constituent parts, or disassembly of a microtubule organizing center, a structure from which microtubules grow.
Identifier: GO:0031023
Synonyms: microtubule organising center organisation
Parent terms: is a microtubule-based process; is a cellular component organization; part of microtubule cytoskeleton organization
Child terms with annotated genes: centrosome cycle (96); ciliary basal body organization (4); centriole assembly (33)
